Organism: Drosophila melanogaster
Source: FlyEnrichr library GO Biological Process GeneRIF Predicted zscore
Set type: genes predicted for the term from their co-expression with genes already linked to it

Genes (50):
- achi (achintya)
- ana1 (anastral spindle 1)
- armi (armitage)
- Atf-2 (Activating transcription factor-2)
- Bruce (BIR repeat containing ubiquitin-conjugating enzyme)
- Cep135 (Centrosomal protein 135kDa)
- chb (chromosome bows)
- cic (capicua)
- cno (canoe)
- Cp110 (Centriolar coiled coil protein 110kDa)
- DCP2 (Decapping protein 2)
- Dg (Dystroglycan)
- dlp (dally-like)
- DZIP1 (DZIP1)
- fru (fruitless)
- fs(1)Yb (female sterile (1) Yb)
- gish (gilgamesh)
- Kdm4B (Lysine demethylase 4B)
- kel (kelch)
- mib2 (mind bomb 2)
- ms(3)K81 (male sterile (3) K81)
- mtsh (mitoshell)
- neb (nebbish)
- Ntf-2r (Nuclear transport factor-2-related)
- Nup98-96 (Nucleoporin 98-96kD)
- pain (painless)
- PDZ-GEF (PDZ domain-containing guanine nucleotide exchange factor)
- Pen (Pendulin)
- pk (prickle)
- Pkd2 (Polycystic kidney disease 2)
- pon (partner of numb)
- Prosalpha4T1 (Proteasome alpha4 subunit, Testis-specific 1)
- ptc (patched)
- rgn (regeneration)
- SAK (Sak kinase)
- Snup (Snurportin)
- spen (split ends)
- Strip (Striatin interacting protein)
- tant (tantalus)
- tefu (telomere fusion)
- tilB (touch insensitive larva B)
- tra2 (transformer 2)
- Ube3a (Ubiquitin protein ligase E3A)
- Ubi-p63E (Ubiquitin-63E)
- unc-5 (unc-5)
- vis (vismay)
- vn (vein)
- Wee1 (Wee1 kinase)
- Wnt4 (Wnt oncogene analog 4)
- Wnt5 (Wnt oncogene analog 5)

Gene set: male genitalia morphogenesis (GO:0048808)
